FTL (Homo sapiens): relations recorded in curated interaction databases

FTL interacts with AAR2 (BioGRID) [PMID 33961781]; ABCB10 (BioGRID) [PMID 33961781]; ACO1 (BioGRID) [PMID 8764614]; ADNP2 (BioGRID) [PMID 33961781]; AEBP2 (BioGRID) [PMID 33961781]; AGBL5 (BioGRID) [PMID 33961781]; AGPAT5 (BioGRID) [PMID 33961781]; AGTPBP1 (BioGRID) [PMID 33961781]; ALKBH2 (BioGRID) [PMID 33961781]; ALMS1 (BioGRID) [PMID 33961781]; AP1S1 (BioGRID) [PMID 33961781]; AP1S3 (BioGRID) [PMID 33961781]; AP3D1 (BioGRID) [PMID 33961781]; ARHGAP35 (BioGRID) [PMID 33961781]; ARHGEF39 (BioGRID) [PMID 33961781]; ARHGEF40 (BioGRID) [PMID 33961781]; ARHGEF5 (BioGRID) [PMID 33961781]; ARL17A (BioGRID) [PMID 33961781]; ARL17B (BioGRID) [PMID 33961781]; ARMCX5 (BioGRID) [PMID 33961781]; ASH1L (BioGRID) [PMID 33961781]; ASPM (BioGRID) [PMID 33961781]; ASPSCR1 (BioGRID) [PMID 33961781]; ATAT1 (BioGRID) [PMID 33961781]; ATXN1 (IntAct) [PMID 32814053].
FTL interacts with AURKA (BioGRID) [PMID 23443559, 32989298]; B3GNTL1 (BioGRID) [PMID 33961781]; BASP1 (BioGRID) [PMID 35831314]; BBS1 (BioGRID) [PMID 33961781]; BDNF (BioGRID) [PMID 33961781]; BECN1 (IntAct) [PMID 22028648]; BMS1 (BioGRID) [PMID 33961781]; BOP1 (BioGRID) [PMID 33961781]; BTG3 (BioGRID) [PMID 33961781]; C1orf35 (BioGRID) [PMID 33961781]; CABLES2 (BioGRID) [PMID 33961781]; CALCOCO2 (BioGRID) [PMID 33545068]; CAMSAP3 (BioGRID) [PMID 33961781]; CAMTA2 (BioGRID) [PMID 33961781]; CBX6 (BioGRID) [PMID 33961781]; CC2D1A (BioGRID) [PMID 33961781]; CCP110 (BioGRID) [PMID 33961781]; CDK20 (BioGRID) [PMID 33961781]; CDK9 (BioGRID) [PMID 26209609]; CEP192 (BioGRID) [PMID 33961781]; CEP250 (BioGRID) [PMID 23443559]; CEP290 (BioGRID) [PMID 33961781]; CEP57 (BioGRID) [PMID 23443559, 33961781]; CEP78 (BioGRID) [PMID 33961781]; CEP95 (BioGRID) [PMID 33961781].
FTL interacts with CEP97 (BioGRID) [PMID 33961781]; CERT1 (BioGRID) [PMID 22863883]; CETN2 (BioGRID) [PMID 33961781]; CETN3 (BioGRID) [PMID 33961781]; CFAP410 (BioGRID) [PMID 33961781]; CFAP97 (BioGRID) [PMID 33961781]; CHAMP1 (BioGRID) [PMID 33961781]; CLEC4G (IntAct/BioGRID) [PMID 18230642, 18624398]; CMSS1 (BioGRID) [PMID 33961781]; COQ10B (BioGRID) [PMID 33961781]; CRAMP1 (BioGRID) [PMID 33961781]; CSNK1A1 (BioGRID) [PMID 33961781]; CSNK1D (BioGRID) [PMID 33961781]; CSNK1E (BioGRID) [PMID 33961781]; CSNK1G2 (BioGRID) [PMID 33961781]; CTDNEP1 (BioGRID) [PMID 33961781]; DCAF13 (BioGRID) [PMID 33961781]; DCAF4 (BioGRID) [PMID 33961781]; DCAKD (BioGRID) [PMID 33961781]; DCDC2 (BioGRID) [PMID 33961781]; DDX47 (BioGRID) [PMID 33961781]; DGKZ (BioGRID) [PMID 33961781]; DHODH (BioGRID) [PMID 33961781]; DHX29 (BioGRID) [PMID 33961781]; DIMT1 (BioGRID) [PMID 33961781].
FTL interacts with DISC1 (IntAct) [PMID 31413325]; DMAP1 (BioGRID) [PMID 33961781]; DNAH14 (BioGRID) [PMID 33961781]; DNAJC11 (BioGRID) [PMID 33961781]; DNM1 (BioGRID) [PMID 33961781]; DNM2 (IntAct) [PMID 32814053]; DUSP5 (BioGRID) [PMID 33961781]; DYRK2 (BioGRID) [PMID 33961781]; EAPP (BioGRID) [PMID 33961781]; ECH1 (IntAct) [PMID 29426014]; ECT2 (BioGRID) [PMID 33961781]; EIF2AK4 (BioGRID) [PMID 33961781]; EIF4G1 (BioGRID) [PMID 22939629]; ELP1 (BioGRID) [PMID 33961781]; ELP2 (BioGRID) [PMID 33961781]; ELP3 (BioGRID) [PMID 33961781]; EML3 (BioGRID) [PMID 33961781]; EPC2 (BioGRID) [PMID 33961781]; ERC1 (BioGRID) [PMID 33961781]; FAM120A (BioGRID) [PMID 33961781]; FAM161A (BioGRID) [PMID 33961781]; FAM216A (BioGRID) [PMID 33961781]; FAM43A (BioGRID) [PMID 33961781]; FAM83D (BioGRID) [PMID 33961781]; FASTKD2 (BioGRID) [PMID 33961781].
FTL interacts with FBXL19 (BioGRID) [PMID 33961781]; FBXL6 (BioGRID) [PMID 33961781]; FLII (BioGRID) [PMID 33961781]; FOXM1 (BioGRID) [PMID 33961781]; FRMD5 (BioGRID) [PMID 33961781]; FRMD6 (BioGRID) [PMID 33961781]; FSD1 (BioGRID) [PMID 33961781]; FTH1 (IntAct/BioGRID/HPRD) [PMID 11591653, 16169070, 16189514, 21516116, 22939629, 25416956 and 5 more]; GADD45A (IntAct/HPRD) [PMID 16169070]; GATA3 (IntAct/BioGRID) [PMID 35140242]; GLP1R (BioGRID) [PMID 28597972]; GOLGA2 (BioGRID) [PMID 33961781]; GRB2 (IntAct/BioGRID) [PMID 18230642, 18624398]; GTPBP8 (BioGRID) [PMID 33961781]; GTSE1 (BioGRID) [PMID 33961781]; GULP1 (BioGRID) [PMID 33961781]; H2BC20P (BioGRID) [PMID 33961781]; HDLBP (BioGRID) [PMID 36244648]; HELZ2 (BioGRID) [PMID 33961781]; HERC2 (IntAct/BioGRID) [PMID 25476789, 29426014]; HNF4A (BIND) [PMID 14988562]; HOOK1 (BioGRID) [PMID 33961781]; HOOK3 (BioGRID) [PMID 33961781]; HS3ST3B1 (BioGRID) [PMID 33961781]; HSP90AB3P (BioGRID) [PMID 22939629].
FTL interacts with HSPD1 (BioGRID) [PMID 22939629]; HTT (IntAct/BioGRID) [PMID 23275563, 32814053]; IGDCC3 (HPRD) [PMID 11591653]; IGSF8 (BioGRID) [PMID 23463506]; IMP4 (BioGRID) [PMID 33961781]; IQCB1 (BioGRID) [PMID 33961781]; IQGAP3 (BioGRID) [PMID 33961781]; KIF1A (BioGRID) [PMID 33961781]; KIF1B (BioGRID) [PMID 33961781]; KLHDC3 (BioGRID) [PMID 33961781]; KMT5C (BioGRID) [PMID 33961781]; KNG1 (BioGRID/HPRD) [PMID 12071855]; KPNA3 (IntAct/BioGRID) [PMID 25416956]; L3MBTL2 (BioGRID) [PMID 33961781]; LACTB (BioGRID) [PMID 33961781]; LETM1 (BioGRID) [PMID 33961781]; LETMD1 (BioGRID) [PMID 33961781]; LIG3 (BioGRID) [PMID 33961781]; LRR1 (BioGRID) [PMID 33961781]; LSM11 (BioGRID) [PMID 33961781]; LUC7L (IntAct/BioGRID) [PMID 26186194, 28514442, 33961781]; LUC7L2 (IntAct/BioGRID) [PMID 26186194, 28514442, 33961781]; LYAR (BioGRID) [PMID 33961781]; MACROH2A2 (BioGRID) [PMID 33961781]; MAGEF1 (BioGRID) [PMID 33961781].
FTL interacts with MAP1LC3B (BioGRID) [PMID 33545068]; MAP2K7 (BioGRID) [PMID 33961781]; MAP3K12 (IntAct/BioGRID/HPRD) [PMID 16169070]; MAP7 (BioGRID) [PMID 33961781]; MAP7D1 (BioGRID) [PMID 33961781]; MARK4 (BioGRID) [PMID 33961781]; MATCAP2 (BioGRID) [PMID 33961781]; MCM10 (BioGRID) [PMID 33961781]; MELK (BioGRID) [PMID 33961781]; MEOX2 (BioGRID) [PMID 32296183]; MGA (BioGRID) [PMID 33961781]; MIS18BP1 (BioGRID) [PMID 33961781]; MOK (BioGRID) [PMID 33961781]; MPC2 (BioGRID) [PMID 33961781]; MPHOSPH6 (BIND/IntAct/HPRD) [PMID 15231747]; MRM2 (BioGRID) [PMID 33961781]; MROH6 (BioGRID) [PMID 33961781]; MRPL2 (BioGRID) [PMID 33961781]; MRPL20 (BioGRID) [PMID 33961781]; MRPL27 (BioGRID) [PMID 33961781]; MRPL35 (BioGRID) [PMID 33961781]; MRPL36 (BioGRID) [PMID 33961781]; MRPL51 (BioGRID) [PMID 33961781]; MRPL57 (BioGRID) [PMID 33961781]; MTARC2 (BioGRID) [PMID 33961781].
FTL interacts with MTG1 (BioGRID) [PMID 33961781]; MTMR1 (BioGRID) [PMID 33961781]; MTNR1B (IntAct/BioGRID) [PMID 26514267]; MTUS1 (BioGRID) [PMID 33961781]; MUS81 (BioGRID) [PMID 33961781]; MYC (BioGRID) [PMID 35013218]; MYH15 (BioGRID) [PMID 33961781]; MYO1D (BioGRID) [PMID 33961781]; MYO3A (BioGRID) [PMID 33961781]; MYO5C (BioGRID) [PMID 33961781]; MYOC (BioGRID/HPRD) [PMID 16289162]; MYOG (IntAct/BioGRID) [PMID 25416956, 31515488]; MYZAP (BioGRID) [PMID 26186194, 28514442]; NAMPT (IntAct/BioGRID) [PMID 18486613]; NBR1 (BioGRID) [PMID 33545068]; NCOA4 (IntAct/BioGRID) [PMID 25327288, 28514442, 33961781]; NDEL1 (IntAct) [PMID 31413325]; NDUFB4 (BioGRID) [PMID 33961781]; NDUFB5 (BioGRID) [PMID 33961781]; NDUFS7 (BioGRID) [PMID 33961781]; NEDD1 (BioGRID) [PMID 33961781]; NEIL3 (BioGRID) [PMID 33961781]; NEK1 (BioGRID) [PMID 33961781]; NEK3 (BioGRID) [PMID 33961781]; NEK4 (BioGRID) [PMID 33961781].
FTL interacts with NEK5 (BioGRID) [PMID 33961781]; NKAP (IntAct/BioGRID) [PMID 28514442]; NOB1 (BioGRID) [PMID 33961781]; NOP53 (IntAct/BioGRID) [PMID 28514442]; NOS1AP (BioGRID) [PMID 33961781]; NPHP4 (BioGRID) [PMID 33961781]; NSUN3 (BioGRID) [PMID 33961781]; NTAQ1 (IntAct/BioGRID) [PMID 32296183]; ORC1 (BioGRID) [PMID 33961781]; OSBPL5 (BioGRID) [PMID 33961781]; PABPC4L (BioGRID) [PMID 33961781]; PACSIN2 (BioGRID) [PMID 22863883]; PALS2 (BioGRID/HPRD) [PMID 15231747]; PCGF6 (BioGRID) [PMID 33961781]; PCNT (BioGRID) [PMID 33961781]; PEX10 (BioGRID) [PMID 33961781]; PGBD2 (BioGRID) [PMID 33961781]; PGBD5 (BioGRID) [PMID 33961781]; PHF2 (BioGRID) [PMID 33961781]; PHLDB2 (BioGRID) [PMID 33961781]; PI4K2B (BioGRID) [PMID 33961781]; PIK3CA (IntAct/BioGRID) [PMID 18230642, 18624398]; PINK1 (BioGRID) [PMID 33961781]; PIP5K1A (BioGRID) [PMID 33961781]; PIPSL (BioGRID) [PMID 33961781].
FTL interacts with PLCB3 (BioGRID) [PMID 33961781]; PLCD3 (BioGRID) [PMID 33961781]; PLD1 (BioGRID) [PMID 33961781]; PLD2 (BioGRID) [PMID 33961781]; PLEKHA5 (BioGRID) [PMID 33961781]; PLK1 (BioGRID) [PMID 33961781]; POC1A (BioGRID) [PMID 33961781]; POC1B (BioGRID) [PMID 33961781]; POC5 (IntAct) [PMID 35709258]; POGZ (BioGRID) [PMID 33961781]; POLR2D (BioGRID) [PMID 22939629]; POLR2M (IntAct/BioGRID) [PMID 26186194, 28514442]; POLR3A (BioGRID) [PMID 33961781]; POP4 (BioGRID) [PMID 33961781]; PPAN (BioGRID) [PMID 33961781]; PPP1CC (BioGRID) [PMID 23080069]; PRPF8 (BioGRID) [PMID 33961781]; PRR11 (BioGRID) [PMID 33961781]; PSEN1 (IntAct) [PMID 32814053]; PSEN2 (IntAct) [PMID 32814053]; PSENEN (IntAct) [PMID 23685131]; PSKH1 (BioGRID) [PMID 33961781]; PTN (IntAct/BioGRID/HPRD) [PMID 16169070]; PTOV1 (BioGRID) [PMID 33961781]; PTPMT1 (BioGRID) [PMID 33961781].
FTL interacts with PUS7 (BioGRID) [PMID 33961781]; PUSL1 (BioGRID) [PMID 33961781]; PXK (BioGRID) [PMID 33961781]; RABEPK (BioGRID) [PMID 33961781]; RAD21 (BioGRID) [PMID 33961781]; RAF1 (BioGRID) [PMID 36244648]; RAP2A (IntAct/BioGRID) [PMID 18230642, 18624398]; RAPGEF6 (BioGRID) [PMID 33961781]; RBBP8 (BioGRID) [PMID 33961781]; RBM43 (BioGRID) [PMID 33961781]; RECQL4 (BioGRID) [PMID 29229926]; RHOT1 (BioGRID) [PMID 33961781]; RIGI (BioGRID) [PMID 32513696]; RP9 (BioGRID) [PMID 33961781]; RPF1 (BioGRID) [PMID 33961781]; RPGRIP1L (BioGRID) [PMID 33961781]; RPL10 (BioGRID) [PMID 33961781]; RPL35 (BioGRID) [PMID 33961781]; RPL36AL (BioGRID) [PMID 33961781]; RPL7L1 (BioGRID) [PMID 33961781]; RPS4Y1 (BioGRID) [PMID 33961781]; RPS4Y2 (BioGRID) [PMID 33961781]; RPUSD3 (BioGRID) [PMID 33961781]; RPUSD4 (BioGRID) [PMID 33961781]; SAMD1 (BioGRID) [PMID 33961781].
FTL interacts with SBF1 (BioGRID) [PMID 33961781]; SBK1 (BioGRID) [PMID 33961781]; SDCBP (IntAct/BioGRID) [PMID 25416956, 32296183, 33961781]; SENP3 (BioGRID) [PMID 33961781]; SENP5 (BioGRID) [PMID 33961781]; SETD5 (BioGRID) [PMID 33961781]; SFI1 (BioGRID) [PMID 33961781]; SH3PXD2B (BioGRID) [PMID 33961781]; SH3RF2 (BioGRID) [PMID 33961781]; SIRT7 (BioGRID) [PMID 33961781]; SKA1 (BioGRID) [PMID 33961781]; SKA3 (BioGRID) [PMID 33961781]; SLC13A1 (BioGRID) [PMID 18407958]; SLF1 (BioGRID) [PMID 33961781]; SLX1A (BioGRID) [PMID 33961781]; SLX1B (BioGRID) [PMID 33961781]; SMAD9 (IntAct/BioGRID/HPRD) [PMID 15231748]; SMARCA1 (BioGRID) [PMID 33961781]; SMARCAL1 (BioGRID) [PMID 33961781]; SMC1A (BioGRID) [PMID 33961781]; SMC3 (BioGRID) [PMID 33961781]; SMCR8 (BioGRID) [PMID 33961781]; SNCA (IntAct) [PMID 32814053]; SOWAHA (BioGRID) [PMID 33961781]; SPINK7 (BioGRID) [PMID 12646258].
FTL interacts with SQSTM1 (BioGRID) [PMID 33545068]; SRCAP (BioGRID) [PMID 33961781]; SREK1IP1 (IntAct/BioGRID) [PMID 28514442, 33961781]; STAG2 (BioGRID) [PMID 33961781]; STAU2 (BioGRID) [PMID 33961781]; SUV39H1 (BioGRID) [PMID 33961781]; TAF10 (IntAct/BioGRID/HPRD) [PMID 16169070]; TASOR (BioGRID) [PMID 33961781]; TAX1BP1 (BioGRID) [PMID 33545068]; TBC1D31 (BioGRID) [PMID 33961781]; TBP (BioGRID) [PMID 33961781]; TBPL1 (BioGRID) [PMID 33961781]; TDRD7 (BioGRID) [PMID 33961781]; TEP1 (BioGRID) [PMID 33961781]; THAP11 (BioGRID) [PMID 33961781]; TIGD5 (BioGRID) [PMID 33961781]; TNKS (BioGRID) [PMID 33961781]; TOP2A (BioGRID) [PMID 33961781]; TOP2B (BioGRID) [PMID 33961781]; TOX4 (BioGRID) [PMID 22939629]; TPGS2 (BioGRID) [PMID 33961781]; TPRN (BioGRID) [PMID 33961781]; TRIM25 (BioGRID) [PMID 33961781]; TRIM28 (BioGRID) [PMID 33961781]; TRIM67 (BioGRID) [PMID 36215168].
FTL interacts with TRO (BioGRID) [PMID 33961781]; TSG101 (IntAct) [PMID 19549727]; TSPYL1 (BioGRID) [PMID 33961781]; TSR3 (BioGRID) [PMID 33961781]; TSSC4 (BioGRID) [PMID 33961781]; TTBK2 (BioGRID) [PMID 33961781]; TTLL4 (BioGRID) [PMID 33961781]; TTLL5 (BioGRID) [PMID 33961781]; TUBGCP3 (BioGRID) [PMID 33961781]; UBE2DNL (IntAct) [PMID 19549727]; UCHL5 (BioGRID) [PMID 21800051]; UQCRQ (BioGRID) [PMID 33961781]; USHBP1 (IntAct/BioGRID) [PMID 25416956]; UTP15 (BioGRID) [PMID 33961781]; VASH2 (BioGRID) [PMID 33961781]; VKORC1 (BioGRID) [PMID 21103663]; VRK2 (BioGRID) [PMID 33961781]; WDR25 (BioGRID) [PMID 33961781]; WDR76 (BioGRID) [PMID 33961781]; WFS1 (IntAct) [PMID 32814053]; WRN (BioGRID) [PMID 33961781]; YTHDC1 (BioGRID) [PMID 33961781]; YY1AP1 (BioGRID) [PMID 33961781]; ZBTB9 (BioGRID) [PMID 33961781]; ZC3H3 (BioGRID) [PMID 33961781].
FTL interacts with ZCCHC17 (IntAct/BioGRID) [PMID 28514442, 33961781]; ZDBF2 (BioGRID) [PMID 33961781]; ZDHHC17 (IntAct/BioGRID) [PMID 24705354]; ZNF133 (IntAct/BioGRID) [PMID 28514442]; ZNF263 (IntAct/BioGRID) [PMID 28514442]; ZNF518A (BioGRID) [PMID 33961781]; ZNF558 (IntAct/BioGRID) [PMID 28514442]; ZNF622 (BioGRID) [PMID 33961781]; ZNF865 (BioGRID) [PMID 33961781]; ZNHIT6 (BioGRID) [PMID 33961781]; ZRANB3 (BioGRID) [PMID 33961781].
FTL is in a complex with FTH1 (CORUM) [PMID 8695634].